TG(20:0/20:4(8Z,11Z,14Z,17Z)/o-18:0)
Homo sapiens, Harmonizome dataset HMDB Metabolites of Enzymes

Link: http://www.hmdb.ca/metabolites/HMDB46152
Set type: metabolite
Association: protein-metabolite associations by manual literature curation
Measurement: association by literature curation

Genes (34):
- PLB1 (phospholipase B1)
- P4HB (prolyl 4-hydroxylase subunit beta)
- MOGAT2 (monoacylglycerol O-acyltransferase 2)
- PNPLA3 (patatin like domain 3, 1-acylglycerol-3-phosphate O-acyltransferase)
- CES1 (carboxylesterase 1)
- LIPC (lipase C, hepatic type)
- CPT2 (carnitine palmitoyltransferase 2)
- PNLIP (pancreatic lipase)
- MOGAT1 (monoacylglycerol O-acyltransferase 1)
- LIPA (lipase A, lysosomal acid type)
- APOB (apolipoprotein B)
- PNPLA4 (patatin like domain 4, phospholipase and triacylglycerol lipase)
- CETP (cholesteryl ester transfer protein)
- CD36 (CD36 molecule (CD36 blood group))
- MGLL (monoglyceride lipase)
- CPT1B (carnitine palmitoyltransferase 1B)
- APOC3 (apolipoprotein C3)
- CEL (carboxyl ester lipase)
- DGAT1 (diacylglycerol O-acyltransferase 1)
- APOE (apolipoprotein E)
- LIPG (lipase G, endothelial type)
- CPT1A (carnitine palmitoyltransferase 1A)
- MTTP (microsomal triglyceride transfer protein)
- LPL (lipoprotein lipase)
- APOA1 (apolipoprotein A1)
- PNLIPRP2 (pancreatic lipase related protein 2 (gene/pseudogene))
- LIPF (lipase F, gastric type)
- MOGAT3 (monoacylglycerol O-acyltransferase 3)
- APOA4 (apolipoprotein A4)
- APOA5 (apolipoprotein A5)
- LIPE (lipase E, hormone sensitive type)
- PNLIPRP1 (pancreatic lipase related protein 1)
- SLC27A1 (solute carrier family 27 member 1)
- DGAT2 (diacylglycerol O-acyltransferase 2)
